Organism: Candida dubliniensis CD36
Source: Gene Ontology annotations
Aspect: cellular component
Evidence codes: IEA electronic annotation

Genes annotated directly (1):
- CDC10: part of, IEA

GO term: meiotic septin complex
A heterooligomeric septin complex that acts during meiotic cell division.
Identifier: GO:0032152
Parent terms: is a septin complex
